Hoxd11 (homeobox D11)
Mus musculus, DoRothEA, low-confidence levels D and E

Confidence scale: A (highest, curated) to E (lowest, predicted from motifs or co-expression)

Confidence E, positive mode of regulation (391):
Mrpl51, 2310022B05Rik, Mef2a, Kdm7a, Hoxb8, Dnajc30, Ranbp9, Arhgef7, Tnfsf10, Ubr1, Clca2, Kctd3, Naa60, Rbm26, Gas1, Slco1a5, Cask, Cops8, Samd12, Dmd, Slc35f1, Kif1a, Ttpa, Sh3bp1, Dnajb2,
Csnk1a1, Crls1, Adar, Or9i14, Dgcr6, St7l, Faxc, Stk31, Dst, G6pdx, Spon1, Or5ak24, 3830403N18Rik, Wwp2, Gmpr2, Cct3, Col18a1, Mphosph9, Thsd7a, Tcerg1, Mettl13, Fgd5, Slc35e3, Oip5, Wee2,
Cc2d2a, Smarcc1, Uimc1, Wdr62, Nucb2, Prdm6, Mro, Or8b3b, Cdc14a, Larp4, Snd1, Gnptab, Dennd2b, Ythdf2, Dlst, Hsd17b12, Sly, Csrp3, Phykpl, Sycp3, Atosb, Glis3, Arpp21, Rchy1, Tmem217,
Prss23, Cdc42bpb, Stmnd1, Boc, Ppwd1, Rpp21, Csde1, Tbx15, Tex11, Fyco1, Ranbp3, Mrps18c, Frmd6, Mbd5, Brip1, Cldnd1, Stx4a, Slc27a2, Rimkla, Cd40lg, Tal1, Zfp738, Il6st, Ubr4, Cela2a,
Ncr1, Or4f15, Ttc23, Bud23, Pithd1, Atxn2l, Kcne4, Atp13a5, Rbfox1, Cpne8, Lyst, Cnot11, Efcab11, 5730480H06Rik, Nxt2, Dock10, Zfp953, Ggcx, Srpk1, Aarsd1, 1700040F15Rik, Fyn, Emc8, Noazfp, Edc4,
Stim1, Map3k13, Smyd3, Elp3, Borcs8, Or2t35, Krt1, Or5ak23, Serpinb12, Tiam1, Rbm25, Exoc8, Slc1a3, Ugt1a9, Gstp1, Ipo8, Or4d5, Nmd3, Map3k19, Rgl2, Eprs1, Taf7l, Usp53, AW554918, Pycr2,
Ugt1a8, Tas2r119, Phkg2, Chodl, Llph, Trim21, Taok3, Cacnb4, Arln, Ptp4a1, Or9i1, Azi2, Zfp457, Sidt1, Spdl1, Ptprm, Or8b3, Gon4l, Sardh, Repin1, Arhgap28, Myb, Snurf, Slc3a2, Akr1d1,
Or5ak25, Dock8, Ikbkg, Kbtbd12, Rims2, Adgrv1, Cdh7, Amotl2, Tbc1d4, Cox4i1, G6pd2, Omg, Gpatch8, Iqcf5, Ice2, Phldb2, Wdr64, Tmx3, Pcbp3, Satb2, Igsf3, Kdm6a, Nusap1, Guca2b, Plekhb2,
Czib, Klhl24, Ncln, Rfpl4, F11r, Lipt1, Dydc2, Nrk, Atp5f1a, Timm13, Barhl2, Grid2, Pygo1, Tnfsf13b, Dnajc19, Srpx2, St18, Pcca, Ppp1r12a, Zfp454, Scn11a, Tdp1, BC004004, Nemp2, Trim44,
Nmnat3, Tent4b, Tsacc, Mgat4d, Myef2, Usp54, Pisd, Haus1, Slco1a6, Tgif1, Ap1g1, Tpx2, Ggct, Caps2, Gas2, Hbs1l, Clnk, Ube2u, Lrp1b, Yju2b, Aven, Jakmip1, Hoxb5, Dlat, 1700013H16Rik,
Kcnip4, Dyrk4, Tmem170, Eml1, N4bp2l2, Ncapd2, Calhm5, Cysltr1, Dpysl3, Marchf10, Or9i1b, Gtf2h1, Slc30a5, Ank2, Ptk2b, Ppp4r3a, Ap2b1, Tanc2, Rgs22, Bmpr1b, Gnb4, Cacna1d, Stx1b, Ccl28, Ndrg1,
Macf1, Slc2a5, Hnmt, Adamtsl1, Dctn4, Mideas, 4930522H14Rik, Tpp1, Fkbp15, Fabp6, Ccdc177, Arhgap29, Sema6a, Smox, Angpt1, Dbr1, Ttc32, Ffar3, Lrriq1, Lgals8, Nedd8, Nup35, Tyw5, Angptl1, Emc3,
Pde10a, Cdadc1, Map3k4, Slc38a1, Cyld, Oxr1, Pip4p1, Chd2, Ints7, Mbd3, Slxl1, Xrn1, Gstp2, Wfdc2, Hoxb3, Cplane1, Snai3, Slco1a1, Lmo3, Lrba, Slco1a4, F11, Gnat1, Rims1, Ylpm1,
Tshz2, Ccdc88a, Tor1aip2, Tbc1d23, Xpo7, Smg1, Sgip1, Tsga10, 2510039O18Rik, Srrm4, Sox6, Or8s16, Atp10d, Slc31a1, Rgs21, Slx, Opcml, Psen2, Zranb1, Taf7l2, Emc9, Phactr3, Myo18b, Tmcc2, Aurkc,
E4f1, Srprb, Sec16b, B3gnt5, Thoc5, Ung, Antxrl, Hoxa5, Xlr, Cntn6, Zfp595, Ptpre, Mark2, Dact1, Tjp2, Steap2, Plac1, Fyb2, Trpm8, Frrs1, Ugt1a10, Oplah, Pole4, Prepl, Zfp383,
Scnn1a, Lmbr1, Lpin1, Chd9, Akap3, Ppp1r11, Vps13a, Shoc2, Fat4, Necap1, Ctnnbl1, Procr, Nek4, Adnp, Crygn, Gdf7
